Organism: Homo sapiens
Source: GTRD 20.06 (part 2 of 4)
Method: at least one ChIP-seq meta-cluster of the factor in the promoter, -1000 to +100 bp from the transcription start site

Bound genes, continued:
MIR3198-1, ASCC1, ENSG00000235415, NUDCD1, PTRH2, LTBP4, C1orf167, SLC36A1, MIR141, SLC27A5, MRPS35, NDUFA3, RTEL1, MINK1, ASCC2, EXO1, KDR, MIR410, DCPS, SRSF5, PAFAH2, MIR4520-2, HACL1, SLC26A10P, PLPPR2,
TSPYL5, TXNRD2, BYSL, REPIN1, ENSG00000215447, AC138028.6, LOC124900217, POLR1HASP, ALDH9A1, INTS6L, NKX6-3, CELF4, USP31, PEBP1, MIR642B, COX17, SLCO3A1, ENSG00000233766, MT2A, AL645924.1, SLC22A11, NOM1, CC2D1A, SPOP, OXGR1,
ENSG00000261423, THBS2, QDPR, AC239802.1, PVALB, TJP3, PLCXD2, SAXO3, NUMA1-AS1, SIGLEC8, HDGF, AC093512.1, COLQ, MATN1, MIER1, ENSG00000279140, NABP1, AL160411.1, RAB22A, TSPAN33, POU6F1, MANEAL, RAB13, DEF8, STAM,
EGFLAM, AF213884.3, NUP107, DSN1, STRN3, SDC1, MTCO1P18, EIF2B4, ANKRD6, BAIAP3, AL590787.1, RN7SL55P, URGCP, IRF2BP2, TRIM62, MIMS2, ENSG00000270269, PTOV1-AS1, ENSG00000260018, IL17REL, GLYCTK, TCF7, TRIM7, PTCH1, ARAP3,
CPN1, PRMT9, PDIA6, GGA2, HIP1R, SLC27A6, VDR, MAN1B1, UBE2C, MLH3, ATP2A2, FGD3, ZNF337, ZNF302, ITLN2, ZNF44, ENSG00000201533, IGFL4, FAM193A, SSUH2, ENSG00000205579, AC011483.1, IL18R1, AC120114.2, ENSG00000273066,
SLC75A1, DACT1, PMS2P1, ENSG00000243491, ARSA, KCTD2, ZNF580, ENSG00000201581, GRAMD1C, ENSG00000236409, SLC15A4, SCAMP4, PHAF1, GOLPH3L, AC105290.1, LINC02737, ZCCHC14, LIPC, PTPN1, AADAT, SRGAP3-AS2, MAGEF1, ZPBP, SPIRE2, DDX56,
HAUS1, WDR70, GTPBP3, DPY19L4, TNS3, DAZAP1, TMEM115, FOXK1, VAV3, CDK5RAP1, MEGF8, USP39, ENSG00000260247, TMPRSS13, ENSG00000280038, HCAR3, SLC38A1, SNX30, CDK17, AGPAT4-IT1, ENSG00000233396, ENSG00000257169, TMEM200A, MIR6784, AL137002.1,
ENSG00000232654, ENSG00000249738, XXYLT1-AS1, WWTR1, LOC100422399, FOXK2, ANKDD1A, FBXL8, CENPX, RAB5B, MIOX, ENSG00000226803, MNS1, LYPD3, RAB31, GRAMD2B, TXNDC15, AC092720.1, MRPL38, POP1, WDHD1, AL139384.2, ENSG00000259461, PDCD4, LINC02130,
ANAPC11, MTCH2, RN7SL487P, SDCBP, ENSG00000279086, ZBED1, FES, HOPX, PPP2R1A, ELF5, PDZRN3, LOC100129554, ENSG00000279599, POM121, TDRD10, TUT1, MPP7, SLC16A5, FRMD3, L3MBTL3, USP8, LYPD6B, ENSG00000181135, ENSG00000279775, NSD2,
AC002550.1, KRTAP5-14P, TMOD2, LINC02579, SPTBN2, MIR7-3HG, NEU2, ZNF629, PRCD, AC091729.2, SELENBP1, POLR2K, LINC02848, VTCN1, GPATCH8, FAM120AOS, ABCE1, GLI1, LLPH-DT, CRELD2, SLC60A2-DT, WDR36, AL121829.2, GPS2, STAP2,
ATP6AP2, ABHD16B, CORO2A, F2RL1, MIR103A2, ENSG00000242147, SLC4A7, TAF1C, ZP3, FAM21EP, UBE2V1P4, AC108002.1, ENSG00000225185, SLC30A6-DT, SMARCE1P7, NPY, ENSG00000244723, TMEM161A, TENT5A, DDX46, ENSG00000139323, SPACA6, MORC3, COL17A1, SLC4A1AP,
STRIP1, ENSG00000267714, FAM168B, ENSG00000242136, FRS2, AC034102.6, MRPS31P5, WAS, DSCAM, TCF7L2, FRMD4B, SNORD15A, RN7SKP157, MYBBP1A, Z98742.1, ENSG00000258605, SLC45A3, SSPN-AS1, HSP90AA1, YTHDC2, LOC124904478, PUF60, BCL2L2-PABPN1, ATP2A3, FOXJ2,
MITD1, OLFM1, PCSK1, LTB4R, AL357673.2, CHAF1A, UTP6, MT-TP, ANPEP, NAGPA, CASKIN2, MTMR3, SLC25A6P3, SPRYD7, CNTNAP2, AC104472.1, GPATCH1, PTPRO, ERG, PEX14, AC007250.1, LOC105370532, BRPF1, BTF3, TCF19,
LOC124905092, ZNF337-AS1, CD8A, TMEM134, PEX11B, RNU1-2, TRAPPC2, CROCCP2, MIR5708, AIRIM, ACADSB, DNAAF11, ENSG00000234008, ZBTB40, RPS13P3, ID2, DDIT3, DHX36, ZFP69, TNK2, POLR1F, SF3B4, CCT8, LMNB1-DT, KCNQ2,
BCL7B, DCTD, CUL3, LBH, ARIH2, WDR93, ENSG00000227398, MCM7, LOC124907880, RN7SKP2, MYSM1, NSUN3, ENSG00000232725, ZNF692, EAF2, DCBLD2, LDHD, ASAP2, LMBRD2, ENSG00000267426, TMED7-TICAM2, SNX2, MRNIP, CAPS2, PRKAG2,
ZDHHC7, ENSG00000233747, PARD3, ENTR1, ABCB8, SAT1-DT, NRBF2, NPIPB11, INTS12, RN7SL523P, RNU6-993P, ENSG00000268575, ECRG4, UFSP1, PROSER2, ENTREP2, SRP54, ENSG00000231079, MAP3K11, PGAP1, AL122125.1, SNX31, MRPL12, NSL1, ANKRD34C-AS1,
MAPT, ENSG00000278665, ENSG00000231386, CTBP1-DT, TSLIG3B, CD4, ENSG00000273345, METAP2, CCNYL2, PPM1H, DCLRE1C, LTBP1, ATG4B, ENSG00000248668, RAD23A, RAF1, PDLIM2, NOTCH2, RAB27A, LRP3, RUFY1, ENSG00000268729, FLT3, TARS3, SLC12A6,
COX6C, CXCL16, TUBA3FP, GATAD2A, ZNF771, RNF224, IL23A, DSG2-AS1, TARS2, TECPR2, ENSG00000237180, UNKL, MIR3659, ANP32E, ENSG00000259589, SIRT2, AC119427.1, ATXN7, CTNNB1, MAMDC2, SLX4IP, MX1, TXNRD1, ZDHHC4P1, ASF1A,
FBLN1, RFC3, NADK, TMEM167B, DNAJC2, CFAP91, TRA2A, TMBIM1, AOC4P, LINC00269, ENSG00000228242, FBLN2, FKBP3, NEMF, MYORG, CCDC91, CYP8B1, BBOF1, EWSAT1, COG5, CDC25C, POLN, LINC01585, ENSG00000229497, MTBP,
OPN3, TTLL10-AS1, SEC22C, PFKL, MSH6, SRRM1, ENSG00000233442, CIAO1, SOX9-AS1, NTRK2, EPO, ENO3, RAMP3, RNF114, CCNG2, PLAC8, CRACDL, BORCS8, NGDN, DHRS7B, AKAP1, RRP12, TAOK1, ABCG1, HSD17B4,
KDSR, PAM16, ADPRS, PCBP2, RASSF2, IGF2R, STOML1, AL157414.1, FAM81A, LINC02889, CDC42BPB, ANO2, COX14, CHD1, SYTL4, ENSG00000265261, KCTD12, AC093072.1, SNRPE, AL138831.2, MIOS, PLEKHD1, SVOP, VPS13B, ENSG00000282996,
H2AC13, S100A5, PFN1, NLRP2, TBC1D17, ENSG00000280530, GDPD5, RMND5B, ZNF721, RNU6-466P, CDK11A, SMTN, TAFA5, ENSG00000258485, SP100, ERAP1, TIPARP, LINC01275, ECHS1, EIF3F, PLCB4, AC095057.2, RXFP4, LINC02709, ZNF687,
ELSPBP1, AL136141.1, DYM, MBNL1, AIFM2, TRIM29, ENSG00000279809, TRMT1, PTPRE, GGT6, HSD11B2, MAPK1, ENSG00000265257, AGPAT5, ABHD2, PDLIM1, PGPEP1, TM7SF2, ENSG00000261810, PPA1, ADCY5, CYP2S1, VAMP4, B4GALT3, ACACB,
SCYL2, PRSS51, GTPBP8, AC009041.1, ENSG00000275939, FGF8, RTKN2, ENSG00000241143, HDAC2, FAM167A, OSCAR, ENSG00000230929, ACVRL1, MTCL2, SUPV3L1, MAML1, VPS11, AC019211.1, SIGIRR, ACTL8, LOC112267992, PPP2CB, ENSG00000169084, MIR4322, CEP83,
DYNC1H1, KPNA7, CHID1, TMEM186, ACO2, AC083801.2, ENSG00000265818, TUBG1, ENSG00000213999, PREX1, GPAM, AC015845.2, FHOD3, ZNF549, TSFM, FAM151B, CGRRF1, SETD2, NSUN4, ERCC1, ENSG00000214289, MARS1, PHF5A, GARRE1, LINC01844,
ETHE1, ARHGEF39, CFAP92, AC004895.1, C10orf90, CLIP2, SETX, LRTM2, DFFA, GID4, ENSG00000267036, SDHD, AL157392.5, KANSL3, LRR1, HCN3, APOBEC3G, ADRM1, BPGM, AIFM3, PRDM6, CPT1B, ENSG00000231584, ENSG00000228737, WDR24,
ENSG00000278863, SETDB1, TMEM204, NEURL4, ENSG00000261612, AC073864.1, ZNF438, TGFBI, DYNLRB2, AC002101.1, MIR4504, KDM2B, AP004609.1, ADCY6, AC012313.9, CNTRL, PRIMA1, RARG, ENSG00000257878, AC015712.7, SPC25, TMEM39A, NUDT1, LARP4B, WDR59,
TMEM135, TBC1D14, ABI2, TIMELESS, MIR4515, SCUBE2, ENSG00000253111, CEP128, MIR4294, GRPEL1, VWA3B, AC006947.1, DBP, RAC1, CCDC92, PTCD2, PBX3, TIMM8A, TAOK2, PSMD5, ENSG00000228181, STXBP1, SLC7A6, RPS15AP19, ENSG00000281523,
MTCO2P32, HOGA1, KLHL25, HSPD1, TRIP13, ENSG00000279759, CUEDC1, TOM1L2, ENSG00000255234, SNORA73B, ENSG00000242073, ANGPT2, TCP1, ZNF410, ONECUT1, AC125257.1, ABHD11, ASIC1, SGSH, CTSLP3, TNFAIP1, ENSG00000275646, BCAR1, HMGB3P22, MAD1L1,
NOL4L-DT, TOP3B, KDELR2, UBC, MXRA7, BRINP2, AC125494.1, CASZ1, DENND4B, ARL3, GIT1, RAB19, COMMD2, ZUP1, ENSG00000234102, CERK, RIOK2, ENSG00000273485, AC244453.2, MAG, IFT38, LOC105376060, CRYBB2P1, ENSG00000213590, ENSG00000267002,
ENSG00000258457, ENSG00000223039, PITX1-AS1, NCF1, CENPS, OXR1, ENSG00000217447, ENSG00000267157, SCNN1B, GPR143, LINC01993, EMILIN1, PTCD1, ANK3, MAPKAP1, ENSG00000237121, MIR548AM, SH2D4B, BRD1, NOTCH1, MTCO1P58, TMEM183A, U6, FBXO34, TMEM92-AS1,
ENSG00000224129, RPS15P9, PPP4R3B-DT, COXFA4L2, MTERF1, TRPC6, LMX1B-DT, UBE2B, ENSG00000125385, RN7SL697P, CFAP97P1, ENSG00000278934, SGO1, AFF2, RPS6KA2, ZHX1, POLR2J, CD101-AS1, TEX51, FIG4, LAMTOR3, NBPF26, ENSG00000279071, SLC66A3, MOB1A,
LTN1, PPP1R2, NEK6, ENSG00000278531, ENSG00000241418, NUCB2, NET1, C19orf44, HECA, MAZ, MARCHF10, PIK3R2, MICU2, NISCH, DDX19B, MRPS10, STRAP, MEGF6, HYPK, MIF4GD-DT, VIPAS39, APBA2, RGPD8, SMPD4P2, WNT2B,
MIR5091, NOP14, ENSG00000224066, AP003068.1, MIR7-3, ANGEL2, BAK1, AL365205.4, HIVEP2, AC103563.2, KIF20B, TRAPPC8, RNF170, FUT7, PRRG4, MARF1, TP73, ENSG00000213060, METTL2A, AC005779.1, TMEM106B, ENSG00000234337, MICOS13, UBAC2, ENSG00000254871,
ALDH3B2, SLC38A4-AS1, TRAF6, COL5A1, SACK1A, TMEM201, EIF2S3, B4GALT2, NPC1, ZNF225-AS1, CNPY4, LETM1, LINC01849, NIPSNAP2, RN7SKP134, LOC105377203, ZC3H15, RAP1A, IL21R, PPM1A, METTL9, ENSG00000257488, ANAPC5, DTWD1, PIK3CD,
ITSN2, ABCB10, LOC105372441, RNASE6, PLCZ1, ACTC1, TSNAX-DISC1, UFM1, CAMKK2, LCP1, AMZ2, MAGI1, TG, STAT2, CDKL5, AP003472.2, EP300, PYGB, TTC28-AS1, ERMARD, YBX1, LOC105372435, TTC29, TCF3, ZNF563,
ENSG00000237601, VIRMA-DT, CALM2, ZNF202, RN7SL614P, CNBD2, CERCAM, RAD51D, PRDM14, PSME3IP1, KRT7-AS, RNF2, AC005329.3, AC083843.2, ENSG00000270084, JPH2, ENSG00000270876, USP3, LRIG2, LINC01639, JMJD7, ADAMTS19, FBXO30, ALK, ENSG00000234811,
RN7SL672P, ENSG00000230140, SDHAP1, ENSG00000280331, EDC4, LRRC8E, FAHD2A, GSDME, ZNF529-AS1, SLC4A2, RNASEH2A, CBR1, FNDC3B, NLGN1-AS1, SPINT1, CFAP100, AP5S1, MINCR, ENSG00000213888, AFG3L1P, MIR3165, AF111167.1, BANF1, KCTD10, SGK2,
FGD2, JTB, MIR412, UBL4B, LOC101929488, TMEM59, GARS1, RNU11, ENSG00000259775, ENSG00000271793, PLEKHH1, MIER2, TRIP4, CBFA2T3, CLPB, RNU5A-1, FDXACB1, AL391421.1, COX5B, LAPTM4B, GNB1L, PLXDC1, DLX4, NPHP3-AS1, YAE1,
ERRFI1, PPWD1, ENSG00000248799, BAG6, TMEM255B, NTHL1, DBH-AS1, AC123768.2, ENSG00000101883, BOLA2B, PRDM6-AS1, SNORA7A, RAD52, DHTKD1, AC061961.1, ALKBH2, LINC02784, PAX8, KLHL14, ACAD8, NFIC, TRAPPC4, CENPB, AMDHD2, KPTN,
PXN, TAF6, SPMIP2, AC018730.1, MCM8, ENSG00000197099, NDC80, CTSZ, ENSG00000249141, LOC124905172, NLRP5, AC087742.1, TIFA, DOP1B, CUX1, AL442125.2, CAPN2, ZNF341-AS1, FBXW2, ENSG00000223559, RNA5SP404, LINC01359, LIPC-AS1, COX11, TUT7,
PIK3C2A, XPOT, LINC00589, PDE11A, LINC01206, STK4, JKAMP, CCDC154, SLC20A1, GRB7, LINC01954, AL133260.2, MISO1, PRELID2, RAB40B, LOC100289479, TMEM178A, SNAPC4, CAPN5, DUSP13B, AL022313.3, HDLBP, PAQR7, SFTPC, CSDE1,
DEGS2, FGD5, BCLAF3, MAK, AC011374.1, PFDN4, ENSG00000158169, COL4A6, TMEM147, LRRC27, DNAJC15, ENSG00000249319, TMEM198B, LMTK2, CIPC, EIF3J-DT, MRPL18, POLR3C, ENSG00000237854, GLUD1P3, IFT52, CWC15, SEPTIN9, NOTCH2NLA, DNAJB12,
SNORD3E, WDR1, EVI5L, NCBP3, PTGS2, SACS, RRP7BP, MIR3936HG, ENSG00000250522, ENSG00000236894, VEPH1, HSBP1, FBXO7, ENSG00000234789, TAF12, ELFN1-AS1, SARDH, SFXN1, ZBTB35, LPIN1, XPOTP1, VWA5B2, NFIB, HHIP, EIF3E,
SNORA70B, TRADD, LOC102723413, FAM86B3P, SIPA1, ENSG00000260992, RRP7A, ENSG00000230564, ENSG00000280734, ENSG00000267852, ENSG00000233008, MRPL21, CTNS, CITED2, GNRHR2, ADHFE1, KCNG1, TBC1D13, ENSG00000235549, LOC105375875, RN7SL346P, SNX22, ATP5PD, METAP1, S100A12,
ENSG00000225947, CD101, TMEM184B, TMEM192, LOC124904701, BRD3, LINC01471, PPP1R13B, KCNK3, APOM, CDKN1B, SRD5A3-AS1, TGOLN2, DNPEP-AS1, RGS11, ODAD4, TJP2, MIR4440, LOC105375268, ENSG00000224769, LACTB, FAM131C, ZNF207, SZRD1, ENSG00000250644,
PIP4K2B, MDK, LINC02253, EVX1-AS, GTF2I-AS1, DUSP9, ENSG00000214439, EIF2AK1, FRMPD2, GRIFIN, ENSG00000259109, BNIP2, BRD4, ENSG00000258278, SKOR1-AS1, SLC11A1, MYO3B-AS1, GPRC5C, EPHB4, GCAT, AC007922.1, AC015853.2, AC100835.1, PRICKLE3, PPP1R9B,
WDR33, ACAD10, THAP6, THUMPD3, CCDC73, PDCL2, EMC3, NCOA2, XKR9, NUP153, CNPY2, MARCHF7, MGAT4EP, ZNF782, PLA2G4C, TEDDM1, PDIA5, RAB2B, ACAT1, TERF1, ENSG00000230485, AC011815.1, CXXC4-AS1, OLFML2B, ESYT2,
CYREN, LINC03146, LIMA1, GATA3, ENSG00000274430, ZACN, ENSG00000273512, TECR, ENSG00000249467, PHAX, IMPDH2, MVP, ENSG00000227203, FASTKD3, ENSG00000244039, ENSG00000225969, IL6R, ENSG00000186704, TBC1D24, SAMM50, TBC1D1, LIMS2, AC002128.2, MIR548AL, ENSG00000279372,
ENSG00000259475, PRSS22, LOC101927344, SNAPIN, POLL, MIR5694, ZNF286B, BORCS5, AGBL2, TESMIN, ENSG00000237517, COL22A1, CDH2, SNRPB2, MIR339, CMC2, UQCRC1, MYO15B, RINT1, ARMC5, LINC01586, NDUFV2, PORCN-DT, IER2, RNU11-6P,
PARP3, NKX2-1, ENSG00000258981, ZC3H18, ZC3H13, CILK1, LHPP, CBLL1-AS1, RNVU1-14, CRYBB2, SUGP1, BUD13-DT, KBTBD6, ATP4B, AC121154.1, SCN5A, MTIF2, DALRD3, TPCN2, RFTN1, RAD18, ANXA4, JUN, CENPQ, SMASR,
ZHX3, YPEL3-DT, NT5M, DMAP1, XRCC5, RNA5SP334, RPL36AL, S100PBP, ENSG00000265303, AC090115.1, ATG7, ENSG00000267174, LINC01508, SGTA, KLHL29, TCL1B, MEAF6, PDS5A, TUBGCP2, AC074044.1, NUS1, ENSG00000228801, COPS5, ENSG00000229715, ABHD13,
ST8SIA3, ASAP1, ENSG00000273137, PITX2, B3GNT8, UNC80, PHYHIP, SNX10-AS1, FBXO16, TNFSF12, NKAP, SLC20A2, NUFIP1, DLD, MBD6, MRPL58, CFAP20DC, TYW5, AC091167.5, ENSG00000225857, LINC02453, ARPC5L, SNORA73, MYCBPAP, LOC107984948,
SETD9, C12orf56, ENSG00000277611, ENSG00000272081, PCBD2, SLC25A36, AC011120.1, DUSP6, SYTL2, AC079790.1, SYN1, DICER1-AS1, ARL16, LTBP2, PSPH, STARD3, RNU1-6P, MRPL37, VPS4A, LINC01648, DIDO1, IFT140, RN7SL14P, SPINK4, ENSG00000273129,
AC114737.2, AC015819.2, MIR6860, ENSG00000226819, EIF4A2, ACCS, ENSG00000257415, SAXO2, ENSG00000250629, NDUFV1-DT, RNA5SP448, AC005736.2, MIR6803, CACNA2D1, S100A10, AC010980.1, AL365330.1, SMARCD1, DDX19A, CFAP184-OT1, XIAPP3, ARRB2, AC026691.1, SVOPL, TNFRSF21,
ACRBP, FUT8, MOCS1, INPPL1, MRPL34, GBP5, FUZ, NCAPD2P1, BMS1P4, AP000769.2, TMEM154, SPAG9, FRG1-DT, RAB24, HDDC3, MANF, CNN3, MYRIP, AC010969.1, GGCX, PDCD5, PEX12, HEXIM2, IP6K1, SLC7A7,
CFAP95-DT, FANCL, RN7SL736P, FARSB, SLC9A6, IDH3A, RAC1P7, ARL14EP, RB1CC1, ZNF365, RNA5SP89, SOCS7, IL23R, EPHA3, RN7SL557P, OTUB2, HEPACAM2, DPM3, ABHD14A, CEACAM16-AS1, QRICH1, TSPAN3, RPS12P31, RENBP, PRIM2,
PPEF2, SF3B2, RAD9A, CEBPZ, UBE2A, MTG1, RNU4ATAC, TRDMT1, LOC124901355, GAPDHP51, UBE4A, AAR2, MIR4492, OXCT1, ENSG00000254286, PPP1R37, CHFR, LINC01264, AC069307.1, INTS14, ATAD3A, AC018557.1, ASS1, EFHD1, MIR203B,
GPATCH4, AC132872.2, ETV6, TTC39C, GRIN3B, GRAMD2A, PRRT1B, NDUFB10P2, UBXN11, CNIH3-AS2, MRPL10, NDUFS4, ENSG00000224086, ENSG00000232874, NR3C1P1, ZNF584, GLE1, IGFBP2, ENSG00000159239, HTR7P1, ENSG00000271057, COL5A3, GALNTL6, CEP295NL, PET100,
PITPNC1, PPIL2, IQSEC3-AS3, KLHL8, ENSG00000268790, AC034229.2, CFAP95, ENSG00000259270, PPT2, ATP10A, AL162727.1, KDM5B, SSR4P1, PPP2R2C, MTHFD1, CCDC43, RHCG, CD164, C2-AS1, ENSG00000224367, FBXO45, PEX39, PEG13, ODAD1, USP12,
FBLN7, PLIN1, AL049840.4, TSKU-AS1, SLC25A42, CDC42EP4, ARHGAP1, CHD2, NEURL2, VPS26A, RNU6-724P, ENSG00000227038, GAB1, CFAP45, AL512444.1, ATP6V0E1, ACSBG1, ENSG00000258851, PRIM1, ARMC10, ENSG00000238045, NEDD4L, ENSG00000176700, BRMS1L, TIMMDC1,
PEAR1, THBD, RPS17, ITGB5, ENSG00000273151, MACF1, HECW1, LIMK1, GID8, GPM6B, KAT5, RN7SKP151, DYNC2I2, HMCES, STARD4, AL031598.1, DTNA, OMA1, PRKCH, GLDC, NUP188, NR0B2, RPL27A, FBXO27, SNX18,
MIR5696, CTTN, SMIM26, STEAP2, AC084117.1, ATXN10, ADAD2, ACOT13, CFAP210, TRMT61B, AGO1, CENPA, UBR7, ENSG00000232032, KATNBL1, STK26, SHCBP1, RNU7-195P, PIK3R5, SUCO, HSPB2, ENSG00000248101, STMN1, NCAPG, IFT74,
ENSG00000279154, HACL2, ZNF767P, CLUHP3, FOXN1, GON4L, LINC02982, ENSG00000225839, ENSG00000225760, TBC1D3H, NDUFA8, HSPG2, SLC41A3, MSTO1, SORT1, ENSG00000233058, AC087500.2, MRI1, UBXN6, ANGPTL2, ZC3H10, CASC11, SPNS1, RCC2, ACOT9,
CALB1, RNU6-529P, METTL18, ADGRB3, GREB1, RGS5, DGAT2L7P, TUBB4A, DPP9, AC005757.1, PSMA2, MLF1-DT, TLL1, SMAD3-AS1, ENSG00000225275, ENSG00000248693, RBM47, AKAP9, NUTF2, AC131009.3, TMED9, KRAS, CNTN5, NHLRC1, KCNMB2,
TARDBP, MIR6738, HLTF-AS1, SEC24A, RNF115, ENSG00000268157, SACK1H, RPS5, ENSG00000279329, AP001363.2, PAAF1, SRGAP3, DOCK5, RWDD3-DT, DNAJC24, PLK1, RPL14P4, NSG2, OGT, FLVCR2, PDZK1, NDUFB10, TLCD3B, ENSG00000213904, SLC9D1,
DUSP5, AL121988.1, CDC42SE1, RANBP2, LSG1, FIZ1, RNF215, TSKU, MGAT5B, NENF, ACO1, LLPH, AGPAT3, RAB18, RNF43, ARID5A, SNX24, LOC124900178, IRF9, NPRL3, SP5, KCNJ16, AC106795.3, ENSG00000234279, WDR97,
DNAL4, GPR155, RBFA, LPCAT3, ITCH, ZDHHC12, MALSU1, USP2, TNKS, AC009097.4, DDX51, AC006076.1, CACNB2, ENSG00000259910, AC100791.3, LOC101927708, UROS, FAM107A, AC006026.3, ECE1, VPS37D, HTR3D, AL137027.1, CYP4B1, ENSG00000279502,
ENSG00000220378, TNIP1, BDP1, RFT1, MFF, NEK10, GALNT9, ENSG00000240429, AC067930.1, PTBP3, GABARAPL2, SNORD45C, MYL6B, SNORA16A, ENSG00000227383, KIF17, IFNL4P1, ENSG00000223478, EPPK1, STX8, CEP104, ENSG00000232624, CFAP157, ENSG00000261485, PISD,
RPL29P2, GOLGA7, ENSG00000237938, IRS2, YTHDF2, TBPL2, SEMA4B, DNAJC5B, VOPP1, ENSG00000235354, MIR760, ATP8B2, AC005096.1, RPS16P8, PPARD, AL049874.3, GSTM5, SOX2-OT, EGLN3, NEPRO-AS1, FUT6, ENSG00000214695, DMXL2, ENSG00000256407, LHX4,
PTGR1, CDIPT, KLHDC8A, ELOVL2-AS1, MECR, MED22, SCAMP1, APOLTP, CDK5RAP3, METTL5, IGHEP1, ELMO2, PAX9, EVPLL, USP48, CATIP, AC068580.1, ENSG00000228274, MAFB, NOL11, AP001180.2, RN7SKP202, GLS, HSPA1A, FMN1,
RHBDL3, TRAF3, EPC1-AS1, NACC1, ENSG00000232768, PCP4, CTNNA1-AS1, FAM163B, SCUBE1-AS1, TUBGCP3, ENSG00000259925, CRLF3, WNT11, AC080013.5, CCDC86P2, RNU5E-6P, LY6S-AS1, ENSG00000282975, COP1, MIR889, PIWIL3, DCP1B, ZNF579, C9orf43, LOC101929457,
RPL7A, GNAS, POU2AF3, NTMT1, ENSG00000250568, NCR3LG1, CACNA1G, ZNF689, KAT8, RNF212, LRP5L, RAB5IF, EIF3D, PKP1, ENSG00000270252, AL353803.2, DGKZ, PPP4R1, AC093734.1, CHCHD1, SPCS2, AC004241.4, LINC02236, CAB39L, MRPL57P8,
SPATA17, ENSG00000279885, ILDR1, HIF1A-AS3, RNA5SP440, APOOL, SPOUT1, CHERP, IGLV1-47, MAP3K12, OSGIN2, ENSG00000225506, LOC645967, LINC00629, KCNV1, ROGDI, IGSF9B, HSF1, AC006441.1, ENPP7P10, SLC22A31, PLA2G6, AC124861.1, ACTA2-AS1, API5,
SPATA6L, AC008572.1, STAB2, AC087392.5, KCNB1, MGST1, SLC25A53, KRT18P55, LCIIAR, HSD17B3, AC004837.3, RALBP1, RHBDF1, ENSG00000268758, WDCP, SYF2, TBC1D8B, CT75, RNU6-925P, PLA2G2E, HEATR5A-DT, H2BC6, PIM2, MIR4252, MME,
AL138885.2, LINC02613, ENSG00000253954, KCNAB2, PMAIP1, COMMD3-BMI1, P4HTM, LOC124900342, RASAL2-AS1, AC005759.1, PPEF1, NUBP1, BTBD10, TRIM60, HLF, EDRF1-AS1, SUV39H1, INO80C, MRPL15, CFAP69, LINC02139, ENSG00000267048, MAP1S, ARSG, B3GALT5-AS1,
RNU6-1004P, RPL32P3, ACTL6A, ZNF839, RPGR, SQLE-DT, ITGAE, ENSG00000277367, IFNGR1, ENSG00000270316, AP1B1, AL512288.1, GTSF1, AP000873.3, CCDC126, AC136777.1, RMI2, STEAP2-AS1, ENSG00000260285, GATA3-AS1, BRF1, ZSWIM7, BIN3, PRR11, PTGR2,
DDX59, NDUFA12, CAPN10, L3HYPDH, PNKD, HBP1, ENSG00000283141, HSPA13, NME2, IFI27, MNAT1, RPL13P12, PDS5B, PNPT1, RN7SL432P, ENSG00000224987, ARHGEF6, IRX4-DT, PLEKHN1, HEATR5B, AL136181.1, MIR5684, SRSF3, CA1, LSM10,
RBM18, AKAP1-DT, RAB40C, NOL9, ENSG00000231822, MTG2, TMPO-AS1, SSPN, LLGL2, TMEM45A, POLR2M, C19orf47, MLPH, NFE2L3, FFAR2, AC010973.1, IFT122, KIF20A, WDR19, UCP2, CARD9, ENSG00000234233, PRTFDC1, AL031665.2, RNF11,
ARHGEF38, GARNL3, LINC03100, DDX52, LRWD1, MRPS14, AC007996.1, BPNT1, SND1, MTHFSD, THOC1, UBQLN4, RBM15, CCND2, FAF1, ENSG00000237301, CENATAC, ACTN4, CLMN, ENSG00000261226, ID2-AS1, LMX1B, RN7SL263P, ENSG00000260159, ENSG00000268643,
TDP2, KHK, MIR6750, PKM, CALR3, PTPRF, RBM48, RCBTB2, FAM234A, ENSG00000257052, ACTR6, EIF2D, AC087289.2, ENSG00000188477, ZNF335, TEX38, EPHA8, COPS7B, RNVU1-19, AP4E1, NADSYN1, RN7SKP175, TIE1, MAFTRR, GAS7,
RN7SL814P, SCARNA7, COA1, LINC00240, SULT2B1, SPRED2, ACTB, FZD5, MIR4512, MYMK, ZNF630, TRMT6, WDR6, ATOX1, HBS1L, NR1H2, ENSG00000258153, FZR1, LOC124903031, RTP4, EXOSC5, USP28, ATP5IF1, ENSG00000259641, RPL10,
RABGAP1L-DT, EPN1, AL031600.2, UBE2M, MIR645, CYSTM1, ENSG00000255949, LINC01635, GNPNAT1, COPS5P2, MICALL2, AP002761.4, CIAO3, MCRIP2, BMS1P4-AGAP5, LNC-LBCS, TTC23L-AS1, COMMD4, MOV10, FBXL12, TCEA3, INTS11, MSRB2, GPLD1, PKP4,
CDH18, DLG2, PITPNM3, ENSG00000280186, AP001107.5, GAS1RR, ENSG00000271938, PHF20L1, AL356740.3, KIAA0930, FBXL16, FCRL1, SAMD14, ATP6V1G2-DDX39B, ENSG00000259943, ENSG00000282836, ARID1B, LOC100507250, PGAP6, BIN1, RNF32-DT, RMDN1, ENSG00000253536, SH3BP5, GIPC1,
CCDC28A-AS1, SLC26A2, AC109992.2, CSNK1G2-AS1, EIF2B1, CACNB4, VBP1, IL10RA, ENSG00000279114, AC245014.3, ENSG00000270313, RARS2, NCOA7, CDH16, WDR45B, ENSG00000200783, UMAD1, ALG8, NUP214, ENSG00000261863, ENSG00000179362, VESTAR, ENSG00000258694, GP6, TBL1X,
AC022201.2, GAA, PTGER2, AL158801.3, MAP2K3, KIF1B, RN7SKP130, ZKSCAN3, PGAP4, NELFB, ACOX2, IL17C, AMN, UBE3B, ABCD3, SPTLC1, CCZ1B, INTS5, RTEL1-TNFRSF6B, IFRD1, DHX40, INO80, TNS4, RPS18P5, KCTD13,
SIRT6, CCL17, CPSF7, ENSG00000260272, ENSG00000231381, AC107993.1, EIF4EBP1, MIR5087, ENSG00000253695, ENSG00000227953, EFL1, CDK8P1, C2orf48, EML4, RNU6-1236P, IMP3, AC023302.1, CLASRP, CHD7, HEBP1, CES2, APH1A, SLC17A9, SMG5, SLC39A13-AS1,
ENSG00000269584, AP001025.1, VPS37A, C5orf34, EEIG2, SFTPB, RPL36AP45, MTND2P30, AL359878.1, TRIM33, TMEM63C, LIG4, LINC01775, AC020907.4, CCNK, SCRN2, NOP10, SGSM2, MIMS1, UBA3, ANKRD40, RRP36, PVRIG, UQCRFS1-DT, MIR429,
FOLR3, ENSG00000248293, LINC00536, PTDSS2, PRR4, PPP4R3B, NACA, GCLC, AC133550.3, ARHGEF16, MRPL47, HSD17B1-AS1, ANO1, ACOX3, DUSP10, WFS1, PSMC2, ENSG00000270437, RN7SL832P, CCDC106, DCP2, FAF2, MYH14, RALGDS, AKT2,
ENSG00000230710, RGN, FCF1, SASS6, SBF1P2, SNORA7B, RBBP9, ACTL6B, FUBP1, MIR3141, ENSG00000281159, ENSG00000218261, TUBA8, NFAT5, ACHE, PRMT7, ZNF30, ATP5F1A, FANCD2, AC026191.1, CCDC15, BCAM, CFDP1, H3P41, SEZ6L,
ENSG00000226853, BOD1L1, CTXN3, SLC7A5, TMTC1, MIPEP, RN7SKP17, DYSF, KBTBD11-OT1, CX3CL1, TAF5, PLAC9P1, PRAME, ENSG00000228372, ENSG00000259609, AC018766.1, TMEM250, SEMA5B, MBOAT7, ALDH5A1, ZNF408, NOTCH2P1, SERPINF1, SEC16A, FGF13,
MYBL1, ABCC5-AS1, AC021739.5, LOC112268032, AC011462.3, ENSG00000266994, NOL8, POLE, MESD, ECHDC2, DCTN2, EXOSC7, LOC400622, SUSD1, SUMO2, PPP1R3B, HSPB2-C11orf52, KCNIP1, QSOX2, NR5A2, DHX34, TTC14-DT, ACMSD, RNA5SP120, SLC16A3,
ENSG00000260430, ENSG00000259132, AC012464.3, CHD4, AC131009.2, AC079305.3, EIF3M, WASHC3, TMEM94, ENSG00000258704, VRK3, SEC61A1, ENSG00000215483, TEFM, MOCS2, BEX3, PCNT, FBXO2, CATSPERG, RNU1-93P, ABT1, TOGARAM2, SSR1, LINC-PINT, RAP2C

Factor: PAX2 (paired box 2)
